Organism: Homo sapiens
Source: Enrichr library DepMap WG CRISPR Screens Sanger CellLines 2019
Set type: genes whose CRISPR knockout reduces the fitness of a cancer cell line
Resource: https://depmap.org/

Genes (115):
- ACTR3 (actin related protein 3)
- ALG13 (ALG13 UDP-N-acetylglucosaminyltransferase subunit)
- APIP (APAF1 interacting protein)
- ARFRP1 (ARF related protein 1)
- ARHGAP11A (Rho GTPase activating protein 11A)
- ATL2 (atlastin GTPase 2)
- ATP5F1C (ATP synthase F1 subunit gamma)
- ATP5MJ (ATP synthase membrane subunit j)
- BARD1 (BRCA1 associated RING domain 1)
- BIRC2 (baculoviral IAP repeat containing 2)
- BNIP3 (BCL2 interacting protein 3)
- BOLA3 (bolA family member 3)
- BORA (BORA aurora kinase A activator)
- CAB39 (calcium binding protein 39)
- CACNG2 (calcium voltage-gated channel auxiliary subunit gamma 2)
- CCDC12 (coiled-coil domain containing 12)
- CCDC174 (coiled-coil domain containing 174)
- CHMP5 (charged multivesicular body protein 5)
- COIL (coilin)
- COQ4 (coenzyme Q4)
- COX19 (cytochrome c oxidase assembly factor COX19)
- COX20 (cytochrome c oxidase assembly factor COX20)
- CRLS1 (cardiolipin synthase 1)
- DAZL (deleted in azoospermia like)
- DEFB103A (defensin beta 103A)
- DEFB129 (defensin beta 129)
- DIS3 (DIS3 exosome endoribonuclease and 3'-5' exoribonuclease)
- DNAJB6 (DnaJ heat shock protein family (Hsp40) member B6)
- DNAJC11 (DnaJ heat shock protein family (Hsp40) member C11)
- EEF1G (eukaryotic translation elongation factor 1 gamma)
- EHMT2 (euchromatic histone lysine methyltransferase 2)
- ELP2 (elongator acetyltransferase complex subunit 2)
- FAM133A (family with sequence similarity 133 member A)
- FAM133B (family with sequence similarity 133 member B)
- FAR2 (fatty acyl-CoA reductase 2)
- FECH (ferrochelatase)
- GAPDH (glyceraldehyde-3-phosphate dehydrogenase)
- GEN1 (GEN1 structure-specific endonuclease)
- GMNN (geminin DNA replication inhibitor)
- GOT2 (glutamic-oxaloacetic transaminase 2)
- HAPSTR1 (HUWE1 associated protein modifying stress responses)
- HGS (hepatocyte growth factor-regulated tyrosine kinase substrate)
- HNRNPM (heterogeneous nuclear ribonucleoprotein M)
- HSPD1 (heat shock protein family D (Hsp60) member 1)
- HSPE1-MOB4 (HSPE1-MOB4 readthrough)
- IFNA4 (interferon alpha 4)
- IFNA5 (interferon alpha 5)
- IQCB1 (IQ motif containing B1)
- ISCA2 (iron-sulfur cluster assembly 2)
- KIAA1143 (KIAA1143)
- KLF16 (KLF transcription factor 16)
- KRTAP19-6 (keratin associated protein 19-6)
- KRTAP5-7 (keratin associated protein 5-7)
- MAP2K4 (mitogen-activated protein kinase kinase 4)
- MCPH1 (microcephalin 1)
- MIS18BP1 (MIS18 binding protein 1)
- MIX23 (mitochondrial matrix import factor 23)
- MRPL45 (mitochondrial ribosomal protein L45)
- MRPL48 (mitochondrial ribosomal protein L48)
- MRPS11 (mitochondrial ribosomal protein S11)
- MRPS5 (mitochondrial ribosomal protein S5)
- NACA (nascent polypeptide associated complex subunit alpha)
- NAE1 (NEDD8 activating enzyme E1 subunit 1)
- NCKAP5L (NCK associated protein 5 like)
- NRDC (nardilysin convertase)
- NSMCE2 (NSE2 SUMO ligase component of SMC5/6 complex)
- NSMCE3 (NSE3 component of SMC5/6 complex)
- NUCB2 (nucleobindin 2)
- NUCKS1 (nuclear casein kinase and cyclin dependent kinase substrate 1)
- NUP35 (nucleoporin 35)
- OIP5 (Opa interacting protein 5)
- PHGR1 (proline, histidine and glycine rich 1)
- PLA2G10 (phospholipase A2 group X)
- POC1B-GALNT4 (POC1B-GALNT4 readthrough)
- PPP3CB (protein phosphatase 3 catalytic subunit beta)
- PRKRIP1 (PRKR interacting protein 1)
- PRPF39 (pre-mRNA processing factor 39)
- RFC1 (replication factor C subunit 1)
- RGS13 (regulator of G protein signaling 13)
- RNF4 (ring finger protein 4)
- RTEL1 (regulator of telomere elongation helicase 1)
- SCG5 (secretogranin V)
- SHLD1 (shieldin complex subunit 1)
- SHLD2 (shieldin complex subunit 2)
- SLC25A40 (solute carrier family 25 member 40)
- SLITRK2 (SLIT and NTRK like family member 2)
- SNAP23 (synaptosome associated protein 23)
- SNX6 (sorting nexin 6)
- SOX2 (SRY-box transcription factor 2)
- SPINK14 (serine peptidase inhibitor Kazal type 14 (putative))
- STXBP3 (syntaxin binding protein 3)
- SUCLA2 (succinate-CoA ligase ADP-forming subunit beta)
- SURF6 (surfeit 6)
- TACC3 (transforming acidic coiled-coil containing protein 3)
- TAMM41 (TAM41 mitochondrial translocator assembly and maintenance homolog)
- TCEAL7 (transcription elongation factor A like 7)
- TFDP1 (transcription factor Dp-1)
- TRMT11 (tRNA methyltransferase 11)
- TTF1 (transcription termination factor 1)
- UBE2D2 (ubiquitin conjugating enzyme E2 D2)
- UBE2H (ubiquitin conjugating enzyme E2 H)
- UGT1A5 (UDP glucuronosyltransferase family 1 member A5)
- UQCRQ (ubiquinol-cytochrome c reductase complex III subunit VII)
- USP46 (ubiquitin specific peptidase 46)
- VNN2 (vanin 2)
- VPS37A (VPS37A subunit of ESCRT-I)
- VPS50 (VPS50 subunit of EARP/GARPII complex)
- WDR46 (WD repeat domain 46)
- YWHAE (tyrosine 3-monooxygenase/tryptophan 5-monooxygenase activation protein epsilon)
- ZMAT5 (zinc finger matrin-type 5)
- ZNF222 (zinc finger protein 222)
- ZNF285 (zinc finger protein 285)
- ZNF431 (zinc finger protein 431)
- ZNF705G (zinc finger protein 705G)
- ZNF98 (zinc finger protein 98)

Gene list: SKN-3
